Organism: Homo sapiens
Source: miEAA, NPInter precursor

microRNAs (1):
- hsa-mir-24-1

microRNA set: AF207550.1
